Relations of Homo sapiens DCX in MSigDB transcription factor motif sets, through Pathway Commons

DCX has its expression controlled by AR; CUX1; EGR4; ESR1; ETS2; FOXC1; FOXO4; GATA1; GATA6; GFI1; HAND1; HNF1A; JUN; LEF1; LHX3; MAZ; MYOG; NHLH1; NR3C1; OR5I1; PAX4; PBX1; PITX2; POU1F1; POU2F1.
DCX has its expression controlled by POU3F1; POU3F2; REPIN1; RXRB; SOX9; TAL1; TCF3; TCF4; TFCP2; TLX2; VSX1; ZEB1; ZHX2.